GO term: synaptic vesicle clustering
Species: Drosophila melanogaster
Database: Gene Ontology annotations
Description: The process that results in grouping synaptic vesicles in presynaptic structures.
Identifier: GO:0097091
Parent terms: is a synaptic vesicle localization; part of synaptic vesicle cycle
Aspect: biological process
Evidence codes: IBA biological aspect of ancestor; IDA direct assay; IMP mutant phenotype

Genes annotated directly (4):
- Fmr1 (Fragile X messenger ribonucleoprotein 1): involved in, IMP PMID:18280750
- Syn (Synapsin): involved in, IBA
- brp (bruchpilot): involved in, IMP PMID:23960145; IDA PMID:25130366
- Fife (fife): involved in, IMP PMID:27998991
